Organism: Mus musculus
Source: Mouse Genome Informatics, Mammalian Phenotype annotations of single-gene genotypes

Genes whose perturbation gives this phenotype (2):
- Hrh2 (histamine receptor H2): Hrh2<tm1Yfks>/Hrh2<tm1Yfks> PMID:12729842
- Kcne2 (potassium voltage-gated channel, Isk-related subfamily, gene 2): Kcne2<tm1Gwab>/Kcne2<tm1Gwab> PMID:16754665; Kcne2<tm1a(EUCOMM)Wtsi>/Kcne2<tm1a(EUCOMM)Wtsi> PMID:25127743

Phenotype: gastric gland hyperplasia
increase in the number of normal cells in normal arrangement in the gastric gland, typically resulting in increased size
Identifier: MP:0013569
Synonyms: fundic gland hyperplasia; fundus gland hyperplasia; gastric follicle hyperplasia; oxyntic gland hyperplasia; Wassmann gland hyperplasia
Parent terms: is a abnormal gastric gland morphology
